Hypoplastic 5th lumbar vertebrae
Homo sapiens, Human Phenotype Ontology gene annotations

Identifier: HP:0008424
Synonyms: Underdeveloped 5th lumbar vertebrae
Parent terms: is a Vertebral hypoplasia

Genes with this phenotype in their diseases (1):
- NOTCH2 (notch receptor 2): Hajdu-Cheney syndrome (ORPHA:955, frequent)
